Therapeutic Target Database, literature-reported target

Drugs by highest clinical status
Investigative: N-(phosphonacetyl)-L-aspartate (inhibitor)

Function: This protein is a "fusion" protein encoding four enzymatic activities of the pyrimidine pathway (GATase, CPSase, ATCase and DHOase).
Class: Carbon-nitrogen ligase
Synonyms: CAD
Gene: CAD
Target: Aspartate carbamoyltransferase (CAD)
